Structure: germ line cell
Species: Danio rerio
Database: Alliance of Genome Resources curated wild-type expression
Description: A cell that is within the developmental lineage of gametes and is able to pass along its genetic material to offspring.
Identifier: ZFA:0009016
Synonyms: germ line cells
Parent terms: is a cell
Child terms with annotated genes: oocyte (284); spermatid (7); oogonia (6); spermatocyte (38); sperm (11); spermatogonium (37); gamete (1); primordial germ cell (50)
Aspect: zebrafish anatomy
Further genes annotated only to more specific terms: 333

Genes expressed here (11):
- piwil1 (piwi-like RNA-mediated gene silencing 1): (Juvenile:Days 30-44, RNA in situ) PMID:17418787; (Adult, RT-PCR) PMID:33524105; 1 more
- ddx4 (DEAD-box helicase 4): (Larval:Days 21-29, immunohistochemistry) PMID:33722898; (Pharyngula:Prim-5, RNA in situ) PMID:19133284; 19 more
- nanos3 (nanos homolog 3): (Larval:Days 21-29, RNA in situ) PMID:17418113
- gdnfa (glial cell derived neurotrophic factor a): (Adult, RT-PCR) PMID:35455974
- gfra1a (gdnf family receptor alpha 1a): (Adult, RT-PCR) PMID:35455974
- sycp3 (synaptonemal complex protein 3): (Larval:Days 14-20, RNA in situ) PMID:24040125
- piwil2 (piwi-like RNA-mediated gene silencing 2): (Adult, RT-PCR) PMID:33524105
- dazl (deleted in azoospermia like): (Larval:Days 14-20, immunohistochemistry) PMID:33722898; (Larval:Days 21-29, immunohistochemistry) PMID:33722898
- wnt4 (wingless-type MMTV integration site family, member 4): (Larval:Days 7-13, RNA in situ) PMID:30446521
- ca15b (carbonic anhydrase 15b): (Pharyngula:Prim-5, RNA in situ) PMID:25843033; (Blastula:30%-epiboly, RNA in situ) PMID:25843033; 1 more
- pou5f3 (POU domain, class 5, transcription factor 3): (Larval:Days 14-20, RNA in situ) PMID:24040125
